ubiquitin protein ligase activity
Xenopus tropicalis, Gene Ontology annotations

Catalysis of the transfer of ubiquitin to a substrate protein via the reaction X-ubiquitin + S = X + S-ubiquitin, where X is either an E2 or E3 enzyme, the X-ubiquitin linkage is a thioester bond, and the S-ubiquitin linkage is an amide bond: an isopeptide bond between the C-terminal glycine of ubiquitin and the epsilon-amino group of lysine residues in the substrate or, in the linear extension of ubiquitin chains, a peptide bond the between the C-terminal glycine and N-terminal methionine of ubiquitin residues.

Identifier: GO:0061630
Synonyms: protein ubiquitination activity; ubiquitin ligase activity
Parent terms: is a ubiquitin-protein transferase activity; is a ubiquitin-like protein ligase activity
Child terms with annotated genes: ubiquitin-ubiquitin ligase activity (4)
Aspect: molecular function
Evidence codes: IBA biological aspect of ancestor; IEA electronic annotation; ISS sequence or structural similarity

Genes annotated directly (1):
- znrf3 (zinc and ring finger 3): enables, IEA; ISS PMID:31934854; IBA

Genes annotated directly: enables, IEA; IBA (129):
amfr, anapc11, ankib1, arel1, arih1, arih2, ark2c, bfar, birc2, birc7, brap, cblc, cbll1, cop1, dtx1, dtx2, dtx3, dtx3-like, dtx3l, dtx4, fancl, hectd1, hecw1, herc2, herc4,
huwe1, itch, LOC101734110, marchf1, marchf5, marchf6, marchf8, mdm2, mgrn1, mib1, mib2, mkrn1, mkrn3, msl2, mul1, mycbp2, nedd4l, neurl1, neurl1b, nhlrc1, nosip, pdzrn3, peli1, peli2, ppil2,
rag1, rbbp6, rc3h1, rchy1, rffl, ring1, rnf10, rnf111, rnf114, rnf115, rnf121, rnf125, rnf138, rnf14.2, rnf14.3, rnf14.4, rnf14.5, rnf144a, rnf144b, rnf152, rnf157, rnf166, rnf180, rnf185, rnf19a,
rnf19b, rnf2, rnf20, rnf217, rnf220, rnf25, rnf26, rnf31, rnf34, rnf38, rnf4, rnf40, rnf43, rnf5, rnf7, rnf8, rnft1, sh3rf2, sh3rf3, shprh, siah1, siah2, siah3, smurf1, smurf2,
stub1, syvn1, tmem129, topors, traf6, traip, trim2, trim3, trim37, trim45, trim50, trim54, trim55, trim63, trim71, trim72, ube3b, ube3c, ube3d, ubr1, ubr2, ubr3, uhrf1, uhrf2, wwp1,
wwp2, znf598, znrf1, znrf2

Genes annotated directly: enables, IEA (82):
brca1, cbl, ccnb1ip1, chfr, cnot4, e4f1, fbxo30, fbxo40, hace1, hectd2, hectd3, herc1, kcmf1, kremen1, lnx2, LOC100487584, LOC105947414, LOC108645237, maea, marchf10, marchf11, marchf3, marchf4, marchf7, marchf9,
mex3c, mid1, mlkl, mul1a, mylip, nedd4, pex10, pex2, pias2, pias4, pja2, prpf19, rad18, rbck1, rfwd3, rlim, rmnd5a, rnf123, rnf128, rnf13, rnf130, rnf146, rnf149, rnf167, rnf168,
rnf169, rnf170, rnf182, rnf216, rnf41, rnft2, traf1, traf2, traf3, traf3ip3, traf4, traf5, traf7, trim23, trim24, trim32, trim33, trim36, trim8, trim9, ttc3, ube3a, ube4a, ube4b, ubox5,
ubr5, ubr7, wdr24, XB5864909, xiap, zfp91, znf692

Genes annotated directly: enables, IEA; ISS (5):
- ppp1r11 (protein phosphatase 1 regulatory inhibitor subunit 11)
- nsmce1 (NSE1 homolog, SMC5-SMC6 complex component)
- cblb (Cbl proto-oncogene B, E3 ubiquitin protein ligase)
- marchf2 (membrane associated ring-CH-type finger 2)
- rnf181 (ring finger protein 181)

Genes annotated directly: enables, IEA; ISS; IBA (5):
sh3rf1, mkrn2, trip12, ltn1, rnf126

Genes annotated directly: enables, IBA (48):
- ark2n (arkadia (RNF111) N-terminal like PKA signaling regulator 2N)
- bard1 (BRCA1 associated RING domain 1)
- c7h10orf90 (chromosome 7 C10orf90 homolog)
- herc3 (HECT and RLD domain containing E3 ubiquitin protein ligase 3)
- herc6 (HECT and RLD domain containing E3 ubiquitin protein ligase family member 6)
- LOC100485004 (E3 ubiquitin-protein ligase TRIM39)
- LOC100485429 (E3 ubiquitin-protein ligase TRIM39)
- LOC100487577 (zinc-binding protein A33)
- LOC100488610
- LOC100490339 (uncharacterized LOC100490339)
- LOC100491906 (E3 ubiquitin-protein ligase TRIM69)
- LOC100492519 (uncharacterized LOC100492519)
- LOC100492804
- LOC100494722 (LON peptidase N-terminal domain and RING finger protein 1)
- LOC101733194 (uncharacterized LOC101733194)
- LOC105948357 (E3 ubiquitin-protein ligase RNF152-like)
- LOC116406887 (RING finger protein 223-like)
- LOC116408934 (uncharacterized LOC116408934)
- LOC116412398
- lonrf1 (LON peptidase N-terminal domain and ring finger 1)
- lonrf2 (LON peptidase N-terminal domain and ring finger 2)
- lonrf3 (LON peptidase N-terminal domain and ring finger 3)
- mdm4 (MDM4, p53 regulator)
- MGC147490 (uncharacterized protein MGC147490)
- neurl2 (neuralized E3 ubiquitin protein ligase 2)
- neurl3 (neuralized E3 ubiquitin protein ligase 3)
- neurl4 (neuralized E3 ubiquitin protein ligase 4)
- nhlrc3 (NHL repeat containing 3)
- rbx1 (ring-box 1, E3 ubiquitin protein ligase)
- rnf11 (ring finger protein 11)
- rnf11.2 (ring finger protein 11.2)
- rnf139 (ring finger protein 139)
- rnf145 (ring finger protein 145)
- rnf145l (RING finger protein 145-like)
- rnf183 (ring finger protein 183)
- rnf208 (ring finger protein 208)
- rnf223 (ring finger protein 223)
- rnf225 (ring finger protein 225)
- rnf44 (ring finger protein 44)
- tor3a (torsin family 3, member A)
- trim13 (tripartite motif containing 13)
- trim59 (tripartite motif containing 59)
- trim62 (tripartite motif containing 62)
- trim69 (tripartite motif-containing 69 gene 1)
- trim69.2 (tripartite motif containing 69)
- ubr4 (ubiquitin protein ligase E3 component n-recognin 4)
- XB5961859 (provisional ortholog of tripartite motif containing 39)
- xnf7 (Nuclear factor 7)

Genes annotated directly: contributes to, IBA (4):
fbxo2, nccrp1, fbxo44, fbxo27
